# POLDIP2

Organism: Homo sapiens
Source: miEAA, miRTarBase mature

microRNAs (44):
hsa-miR-542-3p, hsa-miR-3158-5p, hsa-miR-562, hsa-miR-4322, hsa-miR-6715b-3p, hsa-miR-6854-5p, hsa-miR-107, hsa-miR-7156-5p, hsa-miR-17-3p, hsa-miR-873-5p, hsa-miR-4538, hsa-miR-544a, hsa-miR-6806-3p, hsa-miR-3934-3p, hsa-miR-4265, hsa-miR-6875-3p, hsa-miR-6715a-3p, hsa-miR-103a-3p, hsa-miR-4677-5p, hsa-miR-6778-5p, hsa-miR-16-5p, hsa-miR-1233-5p, hsa-miR-22-5p, hsa-miR-1205, hsa-miR-4453,
hsa-miR-6728-5p, hsa-miR-5187-5p, hsa-miR-148b-5p, hsa-miR-4654, hsa-miR-1184, hsa-miR-6874-3p, hsa-miR-2116-5p, hsa-miR-4693-3p, hsa-miR-6796-5p, hsa-miR-4296, hsa-miR-4769-5p, hsa-miR-4648, hsa-miR-3928-5p, hsa-miR-4273, hsa-miR-4712-3p, hsa-miR-3664-3p, hsa-miR-6767-3p, hsa-miR-6739-3p, hsa-miR-6759-5p
